Organism: Homo sapiens
Source: MSigDB 2026.2.Hs, KEGG legacy pathways

Members (213):
PPP1CB ITGB3 ITGB5 ITGB6 ITGA10 ARHGEF4 ITGA6 SOS2 ACTN1 TMSB4XP8 FGFR3 EZR PIK3CA PIK3CD GNA12 PDGFA ACTN2 MOS RHOA IQGAP1 FGF7 CHRM2 RAC3 MYH9 FGF17
ITGAX PIK3R3 ARPC3 FGF22 F2 PIP5K1C PPP1R12A ITGAL CHRM1 TIAM2 ITGAV ITGA11 ITGA7 ITGA2 ITGAE PIK3R5 CRKL BDKRB1 ITGA5 MYLK2 TMSB4Y ARPC5 ITGAD TMSB4X PAK1
FGF6 FGF18 VAV3 EGFR IQGAP3 ITGB2 RRAS2 ABI2 ITGA8 IQGAP2 PAK2 PFN4 RAF1 ARPC1A PAK3 NCKAP1L MAP2K2 MYL12B CYFIP2 CRK MAP2K1 MAPK1 ARPC5L GNA13 RDX
DIAPH1 MYL2 ITGB7 MSN LIMK1 SSH2 MYL9 ACTN4 PPP1CA FGF12 FGF21 FGF1 PIK3CG PAK6 RAC1 PAK5 FGF14 FGFR4 SSH3 PFN3 GSN ITGB8 MYH10 PIK3R2 ARPC4
ITGA1 WASF2 FGF2 PIP5K1B CSK WAS FGF20 ARHGEF7 BRK1 INS FGFR1 MYH14 LIMK2 ITGAM F2R ROCK2 MYL5 FN1 VCL FGF10 EGF ARHGEF12 VAV2 PDGFC PPP1CC
MYL10 FGF19 SOS1 PDGFRB ARHGEF6 RRAS ACTB VAV1 CHRM4 PDGFB DIAPH2 BAIAP2 FGF3 PIK3CB ITGB4 PIP4K2C MYL11 CHRM5 FGF13 ITGA4 NCKAP1 ITGB1 CFL2 PIKFYVE FGD3
PIP4K2B SSH1 CDC42 PFN1 HRAS ITGA3 MYL12A PXN MRAS FGF16 APC KRAS BDKRB2 ACTG1 PIP4K2A PFN2 SCIN ARPC2 PDGFD CHRM3 FGF23 ARPC1B PDGFRA ITGA2B APC2
FGF8 FGF9 MAPK3 DOCK1 MYLK MYLK3 ROCK1 FGF4 ARAF PIK3R1 INSRR FGF5 ARHGAP35 NRAS TIAM1 DIAPH3 MYL7 FGFR2 ENAH GNG12 PAK4 ARHGEF1 PTK2 WASF1 BRAF
RAC2 GIT1 BCAR1 CYFIP1 SLC9A1 PIP5K1A ITGA9 CFL1 ACTN3 FGF11 CD14 WASL FGD1

Gene set: KEGG_REGULATION_OF_ACTIN_CYTOSKELETON
Regulation of actin cytoskeleton
Exact source: hsa04810
